amphisome
Xenopus tropicalis, Gene Ontology annotations

Intermediate organelles formed during macroautophagy through the fusion between autophagosomes and endosomes.

Identifier: GO:0044753
Parent terms: is a autophagosome
Aspect: cellular component
Evidence codes: IBA biological aspect of ancestor

Genes annotated directly (1):
- sqstm1 (sequestosome 1): is active in, IBA
